Organism: Homo sapiens
Source: Harmonizome dataset COMPARTMENTS Text-mining Protein Localization Evidence Scores
Set type: cellular component
Association: protein-cellular component associations from automated text-mining of biomedical literature
Measurement: association by text-mining

Genes (13):
- PTS (6-pyruvoyltetrahydropterin synthase)
- PTPRR (protein tyrosine phosphatase receptor type R)
- SEC13 (SEC13 homolog, nuclear pore and COPII component)
- USP9X (ubiquitin specific peptidase 9 X-linked)
- POLR2A (RNA polymerase II subunit A)
- POLDIP3 (DNA polymerase delta interacting protein 3)
- TNFRSF14 (TNF receptor superfamily member 14)
- FRY (FRY microtubule binding protein)
- TRIM37 (tripartite motif containing 37)
- CD79A (CD79a molecule)
- APP (amyloid beta precursor protein)
- PCSK6 (proprotein convertase subtilisin/kexin type 6)
- IFNGR1 (interferon gamma receptor 1)

Gene list: polar tube
A highly specialized structure unique to microsporidia that is required for host cell invasion. In the spore, the polar tube is connected at the anterior end, and then coils around the sporoplasm. Upon appropriate environmental stimulation, the polar tube rapidly discharges out of the spore, pierces a cell membrane and serves as a conduit for sporoplasm passage into the new host cell. (Gene Ontology, GO_0044099)
